Disease: autosomal recessive intellectual developmental disorder 54
Species: Drosophila melanogaster
Database: Alliance of Genome Resources disease annotations
Description: An autosomal recessive intellectual developmental disorder that has material basis in homozygous mutation in the TNIK gene on chromosome 3q26.
Identifier: DOID:0081216
Synonyms: intellectual developmental disorder 54; INTELLECTUAL DISABILITY, AUTOSOMAL RECESSIVE 54; Mental Retardation, Autosomal Recessive 54; MRT54; TNIK-RELATED CONDITION; TNK1-RELATED CONDITION
Parent terms: is a autosomal recessive intellectual developmental disorder
Evidence codes: IEA electronic annotation

Associated genes (1):
- msn (misshapen): implicated via orthology, IEA based on TNIK (Hsa)
